InterPro Predicted Protein Domain Annotations
Organism: Homo sapiens
Source: Harmonizome
Protein domains predicted for gene products based on sequence similarity to known domain signatures

## Cystathionine beta-synthase
Genes: LOC102724560

## Beta2-adaptin/TBP, C-terminal domain
Genes: AP1B1, AP2B1, AP4B1, TBP, TBPL1, TBPL2

## Nucleoside diphosphate pyrophosphatase
Genes: NUDT14

## CRC domain
Genes: LIN54, TESMIN

## Left- Right determination factor
Genes: LEFTY1, LEFTY2

## Glycogen synthase kinase-3 binding protein
Genes: FRAT1, FRAT2

## Dentin matrix 1
Genes: DMP1

## Tumour necrosis factor receptor 25
Genes: TNFRSF25

## RE1-silencing transcription factor
Genes: REST

## Uncharacterised protein family UPF0017, hydrolase-like, conserved site
Genes: ABHD1, ABHD2, ABHD3

## SEPARIN core domain
Genes: ESPL1

## Serine incorporator 3
Genes: SERINC3

## Deoxyhypusine synthase
Genes: DHPS

## Phospholipid-transporting ATPase IC
Genes: ATP8B1

## Interleukin-34
Genes: IL34

## Anaphase-promoting complex subunit 16
Genes: ANAPC16

## Squalene/phytoene synthase, conserved site
Genes: FDFT1

## RNA polymerase II accessory factor, Cdc73
Genes: CDC73

## Asparagine-tRNA ligase
Genes: NARS1, NARS2

## Protein kinase C, delta/epsilon/eta/theta types
Genes: PRKCD, PRKCE, PRKCH, PRKCQ

## Transducer of regulated CREB activity, middle domain
Genes: CRTC1, CRTC2, CRTC3

## Ribosomal protein L33
Genes: MRPL33

## Glyoxalase/fosfomycin resistance/dioxygenase domain
Genes: GLO1, HPD

## PLUNC, long form
Genes: BPIFB1

## Co-chaperone Hsc20
Genes: HSCB

## Gamma-secretase aspartyl protease complex, presenilin enhancer-2 subunit
Genes: PSENEN

## Spindle assembly abnormal protein 6
Genes: SASS6

## 5-lipoxygenase-activating protein
Genes: ALOX5AP, LTC4S, MGST2

## Glucose transporter, type 4 (GLUT4)
Genes: SLC2A4

## Transient receptor potential cation channel subfamily M member 5
Genes: TRPM5

